Organism: Rattus norvegicus
Source: TransmiR v3, literature

Activated microRNAs (3):
- rno-mir-100: H9c2, ChIP; PMID 29481791
- rno-mir-99b: H9c2, ChIP; PMID 29481791
- rno-mir-99a: H9c2, ChIP; PMID 29481791

Repressed microRNAs (3):
- rno-mir-124-1: GH3, ChIP, Luciferase reporter assay; PMID 29309750
- rno-mir-145: GH3, ChIP, Luciferase reporter assay; PMID 29309750
- rno-mir-183: GH3, ChIP, Luciferase reporter assay; PMID 29309750

Transcription factor: Egr1 (early growth response 1)
